Therapeutic Target Database, successful target

Drugs by highest clinical status
Approved: Drotrecogin alfa (inhibitor)
Investigative: Phenylmercury (inhibitor); RAZAXABAN (inhibitor)

Function: Central regulator of hemostasis. It serves as a critical cofactor for the prothrombinase activity of factor Xa that results in the activation of prothrombin to thrombin.
Synonyms: Factor Va; F5
Gene: F5
Target: Coagulation factor Va (F5)
